Organism: Rattus norvegicus
Source: Gene Ontology annotations
Aspect: molecular function
Evidence codes: ISO sequence orthology

Genes annotated directly (1):
- Nherf1 (NHERF family PDZ scaffold protein 1): enables, ISO

GO term: type 2 metabotropic glutamate receptor binding
Binding to a type 2 metabotropic glutamate receptor.
Identifier: GO:0031799
Parent terms: is a G protein-coupled glutamate receptor binding
